# pons development

Organism: Rattus norvegicus
Source: Gene Ontology annotations
Aspect: biological process
Evidence codes: IEA electronic annotation; ISO sequence orthology

The process whose specific outcome is the progression of the pons over time, from its formation to the mature structure. The pons lies above the medulla and next to the cerebellum. The pons conveys information about movement from the cerebral hemisphere to the cerebellum.

Genes annotated directly (1):
- Uqcrq (ubiquinol-cytochrome c reductase, complex III subunit VII): involved in, IEA; ISO

Further genes annotated to more specific terms (16):
- Ascl1 (achaete-scute family bHLH transcription factor 1)
- Atf2 (activating transcription factor 2)
- Bcl2 (BCL2, apoptosis regulator)
- Cacna1a (calcium voltage-gated channel subunit alpha1 A)
- Cdk5r1 (cyclin-dependent kinase 5 regulatory subunit 1)
- Cdk5r2 (cyclin-dependent kinase 5 regulatory subunit 2)
- Grin1 (glutamate ionotropic receptor NMDA type subunit 1)
- Grin2b (glutamate ionotropic receptor NMDA type subunit 2B)
- Grin3a (glutamate ionotropic receptor NMDA type subunit 3A)
- Grin3b (glutamate ionotropic receptor NMDA type subunit 3B)
- Hoxa1 (homeobox A1)
- Hoxb1 (homeo box B1)
- Kcne1 (potassium voltage-gated channel subfamily E regulatory subunit 1)
- Phox2a (paired-like homeobox 2a)
- Scrib (scribble planar cell polarity protein)
- Slc4a7 (solute carrier family 4 member 7)

Identifier: GO:0021548
Parent terms: is a animal gross anatomical part developmental process; part of metencephalon development
Child terms with annotated genes: pons maturation (3); locus ceruleus development (1); superior olivary nucleus development (2); trigeminal motor nucleus development (3); abducens nucleus development (1); cochlear nucleus development (3); vestibular nucleus development (3); facial nucleus development (3)
